microRNA set: AC006116.24
Species: Homo sapiens
Database: miEAA, NPInter precursor

microRNAs (3):
- hsa-mir-148a
- hsa-mir-148b
- hsa-mir-206
